Organism: Arabidopsis thaliana
Source: Gene Ontology annotations
Aspect: molecular function
Evidence codes: IBA biological aspect of ancestor; IDA direct assay; IEA electronic annotation

Genes annotated directly (2):
- OVA5 (Lysyl-tRNA synthetase, class II): enables, IEA; IBA
- ATKRS-1 (lysyl-tRNA synthetase 1): enables, IDA PMID:17425721; IEA; IBA

GO term: lysine-tRNA ligase activity
Catalysis of the reaction: ATP + L-lysine + tRNA(Lys) = AMP + diphosphate + L-lysyl-tRNA(Lys).
Identifier: GO:0004824
Synonyms: lysyl-tRNA synthetase activity
Parent terms: is a aminoacyl-tRNA ligase activity
